# Congenital Goiter

Organism: Homo sapiens
Source: Harmonizome dataset DisGeNET Gene-Disease Associations
Set type: disease
Association: gene-disease associations curated from genetic association studies
Measurement: genetic association by data aggregation from genome-wide association and other genetic association studies

An enlargement of the thyroid gland with congenital onset. (Human Phenotype Ontology, HP_0008251)

Genes (7):
- ACHE (acetylcholinesterase (Yt blood group))
- DUOX2 (dual oxidase 2)
- DUOXA2 (dual oxidase maturation factor 2)
- NKX2-1 (NK2 homeobox 1)
- TG (thyroglobulin)
- TPO (thyroid peroxidase)
- TTF1 (transcription termination factor 1)

Link: https://www.disgenet.org/browser/0/1/0/C0349476
